Organism: Saccharomyces cerevisiae S288C
Source: Gene Ontology annotations
Aspect: molecular function
Evidence codes: IBA biological aspect of ancestor; IDA direct assay; IEA electronic annotation

Genes annotated directly (9):
- RMD9 (Rmd9p): enables, IDA PMID:10441495; IDA (part of mitochondrial mRNA processing; part of regulation of mitochondrial transcription) PMID:33876744; IDA (part of 3'-UTR-mediated mRNA stabilization) PMID:33876744
- MRN1 (Mrn1p): enables, IDA (part of 3'-UTR-mediated mRNA destabilization; part of cellular response to cell wall damage) PMID:36862555
- PHO92 (mRNA-binding phosphate metabolism regulator): enables, IDA PMID:24206186
- PFK1 (6-phosphofructokinase subunit alpha): enables, IDA (has input CLN3) PMID:41816908; IDA (has input BUB3) PMID:41816908; IEA
- NAB6 (Nab6p): enables, IDA (part of 3'-UTR-mediated mRNA stabilization; part of cellular response to cell wall damage) PMID:36862555
- ISW1 (chromatin-remodeling ATPase ISW1): enables, IDA (part of negative regulation of RNA export from nucleus; part of negative regulation of IRE1-mediated unfolded protein response; occurs in nucleus; has input HAC1) PMID:36284099
- PFK2 (6-phosphofructokinase subunit beta): enables, IDA (has input CLN3) PMID:41816908; IDA (has input BUB3) PMID:41816908; IEA
- SSD1 (mRNA-binding translational repressor SSD1): enables, IDA PMID:24465507
- PUF6 (Puf6p): enables, IDA PMID:15198983

Genes annotated directly: enables, IBA (5):
- PAB1 (polyadenylate-binding protein)
- PUF3 (mRNA-binding protein PUF3)
- MIP6 (Mip6p)
- MKT1 (Mkt1p)
- PES4 (Pes4p)

Complexes and other annotated entities (2):
- LSM1-7-PAT1 complex: enables, IDA PMID:17513695
- LSM1-7 complex: enables, IDA PMID:17513695

Further genes annotated to more specific terms (7):
RRP45, RRP43, RRP42, HEK2, JSN1, ZTA1, PUF2

GO term: mRNA 3'-UTR binding
Binding to a 3' untranslated region of an mRNA molecule.
Identifier: GO:0003730
Synonyms: mRNA 3' UTR binding
Parent terms: is a mRNA binding
Child terms with annotated genes: mRNA 3'-UTR AU-rich region binding (7)
